# lung (part 3 of 5)

Organism: Sus scrofa
Source: TISSUES (Jensen lab), experiments channel; confidence from 1 to 5
Aspect: BrendaTissueOBO

One of the usually paired compound saccular thoracic organs that constitute the basic respiratory organ of air-breathing vertebrates.

Genes annotated directly: confidence 1, FAANG, continued:
- DNAI4 (dynein axonemal intermediate chain 4)
- DSC2 (desmocollin 2)
- DUSP6 (dual specificity phosphatase 6)
- DYNC1H1 (dynein cytoplasmic 1 heavy chain 1)
- EGR3 (early growth response 3)
- EML1 (EMAP like 1)
- ERCC5 (ERCC excision repair 5, endonuclease)
- ETV5 (ETS variant transcription factor 5)
- F1SMH2_PIG
- FAM110D (family with sequence similarity 110 member D)
- FBXW7 (F-box and WD repeat domain containing 7)
- FEM1A (fem-1 homolog A)
- FMNL3 (formin like 3)
- GALNT15 (polypeptide N-acetylgalactosaminyltransferase 15)
- GFOD2 (Gfo/Idh/MocA-like oxidoreductase domain containing 2)
- GFPT2 (glutamine-fructose-6-phosphate transaminase 2)
- GLB1 (galactosidase beta 1)
- GPR4 (G protein-coupled receptor 4)
- HAUS4 (HAUS augmin like complex subunit 4)
- HBM (hemoglobin subunit mu)
- HSBP1 (heat shock factor binding protein 1)
- HSD17B2 (hydroxysteroid 17-beta dehydrogenase 2)
- HYLS1 (HYLS1 centriolar and ciliogenesis associated)
- IRF8 (interferon regulatory factor 8)
- KCNS3 (potassium voltage-gated channel modifier subfamily S member 3)
- KLF11 (KLF transcription factor 11)
- KNOP1 (lysine rich nucleolar protein 1)
- KPNA2 (karyopherin subunit alpha 2)
- LDLR (low density lipoprotein receptor)
- LMAN2L (lectin, mannose binding 2 like)
- LOC100516527
- LOC100622849
- LOC100624467 (uncharacterized LOC100624467)
- LOC100626015 (BOS complex subunit NOMO1)
- LOC100627175 (GRAM domain containing 2-like)
- MARCHF9 (membrane associated ring-CH-type finger 9)
- MARK3 (microtubule affinity regulating kinase 3)
- MEDAG (mesenteric estrogen dependent adipogenesis)
- MEIOB (meiosis specific with OB-fold)
- METTL17 (methyltransferase like 17)
- MFHAS1 (multifunctional ROCO family signaling regulator 1)
- MNS1 (meiosis specific nuclear structural 1)
- MSRB1 (methionine sulfoxide reductase B1)
- MTMR12 (myotubularin related protein 12)
- NDE1 (nudE neurodevelopment protein 1)
- NDUFB10 (NADH:ubiquinone oxidoreductase subunit B10)
- NECAP1 (NECAP endocytosis associated 1)
- NOCT (nocturnin)
- NRP2 (neuropilin 2)
- NTPCR (nucleoside-triphosphatase, cancer-related)
- OSER1 (oxidative stress responsive serine rich 1)
- PATJ (PATJ crumbs cell polarity complex component)
- PCBD2 (pterin-4 alpha-carbinolamine dehydratase 2)
- PDZK1IP1-2
- PHLDB1 (pleckstrin homology like domain family B member 1)
- PHLDB2 (pleckstrin homology like domain family B member 2)
- PIAS2 (protein inhibitor of activated STAT 2)
- POLR1G (RNA polymerase I subunit G)
- POR (cytochrome p450 oxidoreductase)
- PPP1R11 (protein phosphatase 1 regulatory inhibitor subunit 11)
- PTGDR2 (prostaglandin D2 receptor 2)
- PTGER4 (prostaglandin E receptor 4)
- PTHLH (parathyroid hormone like hormone)
- PTK2 (protein tyrosine kinase 2)
- RABL2B (RAB, member of RAS oncogene family like 2B)
- RABL3 (RAB, member of RAS oncogene family like 3)
- RAPGEF3 (Rap guanine nucleotide exchange factor 3)
- RBM23 (RNA binding motif protein 23)
- RDH10 (retinol dehydrogenase 10)
- RELB (RELB proto-oncogene, NF-kB subunit)
- RFT1 (RFT1 homolog)
- RNH1 (ribonuclease/angiogenin inhibitor 1)
- RPF1 (ribosome production factor 1 homolog)
- RRP7A (ribosomal RNA processing 7 homolog A)
- RSPH9 (radial spoke head component 9)
- SAMM50 (SAMM50 sorting and assembly machinery component)
- SAP30 (Sin3A associated protein 30)
- SASH1 (SAM and SH3 domain containing 1)
- SENP8 (SUMO peptidase family member, NEDD8 specific)
- SGCG (sarcoglycan gamma)
- SLC12A4 (solute carrier family 12 member 4)
- SLC25A23 (solute carrier family 25 member 23)
- SLC71A2 (solute carrier family 71 member 2)
- SMAD1 (SMAD family member 1)
- SMCR8 (SMCR8-C9orf72 complex subunit)
- SMDT1 (single-pass membrane protein with aspartate rich tail 1)
- SNIP1 (Smad nuclear interacting protein 1)
- SNRPN (small nuclear ribonucleoprotein polypeptide N)
- SREBF1 (sterol regulatory element binding transcription factor 1)
- SSBP3 (single stranded DNA binding protein 3)
- STRN3 (striatin 3)
- TBK1 (TANK binding kinase 1)
- TEAD2 (TEA domain transcription factor 2)
- TFDP2 (transcription factor Dp-2)
- TICAM1 (TIR domain containing adaptor molecule 1)
- TMEM120A (transmembrane protein 120A)
- TNFSF13 (TNF superfamily member 13)
- TNP1 (transition protein 1)
- TRH (thyrotropin releasing hormone)
- TRIM52 (tripartite motif containing 52)
- TSPAN31 (tetraspanin 31)
- UBXN11 (UBX domain protein 11)
- UQCC1 (ubiquinol-cytochrome c reductase complex assembly factor 1)
- USHBP1 (USH1 protein network component harmonin binding protein 1)
- USP14 (ubiquitin specific peptidase 14)
- USP39 (ubiquitin specific peptidase 39)
- USP48 (ubiquitin specific peptidase 48)
- WDR73 (WD repeat domain 73)
- YIPF5 (Yip1 domain family member 5)
- ZBTB34 (zinc finger and BTB domain containing 34)
- ZFR (zinc finger RNA binding protein)
- ZNF300 (zinc finger protein 300)

Genes annotated directly: confidence 0, Aarhus | confidence 1, FAANG (157):
A0A287A0S5_PIG, ABRAXAS1, ACAP3, ACCS, ADCY3, AMIGO2, ANKRD13D, ANKRD37, APOBEC1, ARHGAP10, ARSK, AVL9, BATF2, BBS7, BDNF, C9orf64, CCDC150, CCDC62, CCDC68, CCL20, CDC14B, CDC23, CENPS, CEP112, CEP70,
COL5A3, COX6A2, CPNE8, CTDSPL2, CXCL2, CYP2R1, DCPH1, DEPDC7, DMAC2, DNAJC12, DTHD1, DUS4L, DYDC2, EARS2, EEF1E1, ELOVL6, EPHA1, EVA1C, F1RMA5_PIG, FAM161A, FAM193B, FAM227B, FAM229B, FASTKD2, FBXO10,
FER, FOXRED1, GABARAPL1, GALC, GCK, GIN1, GPATCH11, GPSM2, GSAP, GZMA-2, H1-0, HAUS2, HAUS3, HTR2B, IL33R, IQCC, IRF7, KATNBL1, KCNE1, KDF1, KLHL7, KNG1, KRR1, LOC100514068, LOC100517161,
LOC100517502, LOC100521069, LOC100625711, LOC100739561, LONP1, LPAR3, LRRC3B, LRRC56, LYSMD2, MAD1L1, MAK, MAP3K10, MAP3K6, METTL23, MIER2, MLLT11, MRPL32, MSH6, MTRF1, NAALAD2, NAALADL1, NDUFA6, NDUFAF4, NFKBID, NSUN6,
NUFIP1, NUMBL, NUP160, OAZ3, P3H4, PAXIP1, PDZK1IP1, PIK3R2, PLEKHH1, PMS1, PPCDC, PPOX, PRG4, PSPH, PTX3, RAD9A, RBFA, RBP4, RCC1, RHBDL2, RND2, RNF138, RNF220, RSPH3, SAAL1,
SHLD2, SIRAL1, SLC20A2, SMG8, SMIM8, SRFBP1, ST6GALNAC3, SULT1B1, SYT7, TDRD10, THAP2, TMEM138, TMEM161B, TMEM216, TMEM38B, TPCN2, TPMT, TRMT61B, TSPAN2, TSTD3, TTC8, WARS2, ZFP28, ZNF180, ZNF197,
ZNF200, ZNF333, ZNF383, ZNF524, ZNF527, ZNF667, ZNF692

Genes annotated directly: confidence 2, Aarhus; Array; 1 more (404):
A0A5G2QCF0_PIG, ABHD16A, ABI1, ACE, ACTG2, ACTN1, ACTN4, ACTR1A, ACTR2, ACTR3, ADAM9, ADD3, ADGRE5, ADGRF5, ADGRL2, AGT, AHNAK, AIDA, AIF1, ALCAM, ANO6, ANTXR2, ANXA11, ANXA5, APLP2,
ARCN1, ARF1, ARHGEF12, ARHGEF2, ARPC5, ARRB2, ASAH1, ATF4, ATF6B, ATP1A1, ATP1B1, ATP5F1B, ATP5IF1, ATP5MC1, ATP6V0E1, ATP6V1E1, BAG6, BCL7C, BCLAF1, BMPR2, BNIP3L, BRD2, BZW1, C5, C7,
CADM1, CALCOCO2, CALD1, CALM1, CALU, CAPZB, CAVIN2, CBX3, CCN1, CCN2, CCNG1, CCNI, CD164, CD48, CD53, CD68, CD9, CDC42, CERS2, CFH, CLDND1, CLEC14A, CLEC2D, CLIC4, CLIC5,
CNN3, COL12A1, COL1A2, COL3A1, COL5A2, COL6A2, COPA, COPG1, COX6A1, COX7A2L, CREG1, CSDE1, CTDSPL, CTNNB1, CTSB, CTSC, CTSH, CXCL16, CYBRD1, DAD1, DAZAP2, DDX17, DDX6, DEGS1, DHRS3,
DNAJC3, DPM1, DPY30, DPYSL2, DUSP1, DYNLL1, DYNLRB1, DYNLT1, ECE2, EIF2A, EIF3H, EIF3K, EIF3L, EIF4A1, EIF4A2, EIF5A, EMCN, EMP2, ENG, ENPP1, ENPP2, ENTPD1, EPB41L2, EPHX1, EPS15,
ESD, ETS1, EVI2B, EWSR1, F11R, F1STV2_PIG, FBLN1, FCER1G, FCGRT, FCN2, FERMT2, FLOT1, FMO2, FMO5, FXYD2, FXYD6, FYN, FZD4, G3BP1, GANAB, GBA1, GHSR, GJA1, GLUL, GM2A,
GNAI2, GNAI3, GNG10, GOLPH3L, GPI, GRN, GSK3B, GTF2I, GYG1, HACD3, HIF1A, HNRNPA1, HNRNPA2B1, HNRNPF, HNRNPK, HNRNPL, HNRNPUL1, HP, HPGD, HSP90AA1, HSP90AB1, HSP90B1, HSPA5, HSPD1, HTRA1,
ID2, IDH2, IFNGR1, IGFBP7, IL6ST, ILRUN, IPO5, IQGAP1, ITGA1, ITGA3, ITGAV, ITGB1, ITM2C, IVNS1ABP, JCAD, JCHAIN, K7GNK3_PIG, KARS1, KDR, KIDINS220, KIF5B, KITLG, KLF3, KLF6, KPNB1,
KRT8, KRTCAP2, LAMA4, LAPTM4A, LAPTM4B, LCP1, LDHB, LENG8, LGALS3, LGALS9, LIMCH1, LIPA, LOC100517166, LOC100522887, LOC100624650, LOC100737113, LOC102165761, LTA4H, LY6G5B, LYVE1, LYZ, MAL2, MAPK1, MAPRE1, MAX,
MBNL1, MCL1, MEA1, MED28, MGLL, MMP2, MORF4L1, MYADM, MYH11, MYL12A, MYL9, MYO1D, NAAA, NBR1, NCKAP1, NDUFB8, NDUFS4, NDUFV2, NFE2L1, NFE2L2, NHERF2, NRP1, NT5C2, NUCKS1, OGN,
P4HA1, PABPC1, PABPN1, PAPOLA, PBX2, PCBP1, PCBP2, PCMTD1, PDCD6IP, PDIA3, PDPN, PECAM1, PGM5, PGRMC2, PHACTR2, PHF11, PKM, PLAC9, PLD3, PLPP1, PLPP3, PNRC1, POSTN, PPIB, PPM1A,
PPP1CB, PPP1CC, PPP2CB, PPP4R3B, PRCP, PRDX1, PRELP, PRKAR1A, PRPF8, PRRC2A, PSENEN, PSMB4, PSMB6, PTEN, PTP4A1, PTPN11, PTPRB, PTPRC, PYGL, QKI, RAB10, RAB14, RAB1A, RAB2A, RAB5A,
RAB7A, RAD23B, RALBP1, RBM39, RDX, REEP3, RGCC, RHOB, RNF10, RNF146, RNF149, RNPS1, RPN1, RRAGA, RTN3, SAP18, SCARB2, SCGB3A2, SCPEP1, SDC2, SDC4, SEC31A, SEC62, SECISBP2L, SELENOF,
SEPTIN7, SERBP1, SERINC1, SERINC3, SERPINH1, SF3A3, SF3B1, SGK1, SH3GLB1, SLA-6, SLC2A3, SLC44A1, SMAP2, SMARCA5, SMC3, SNU13, SOD1, SPCS2, SPECC1L, SPTLC2, SQLE, SRGN, SRI, SRPRA, SRRM2,
SRSF1, SRSF2, SSB, ST13, STAT3, STT3A, SUMO2, SUSD6, SYNCRIP, TAX1BP1, TFG, TGFBR2, TGM2, THBD, THBS1, TIMP2, TJP1, TLR4, TM9SF3, TMED10, TMED2, TMEM9B, TNS1, TPD52, TPM1,
TPM2, TPPP3, TRAM1, TSPAN1, TSPAN3, TUBB, TWSG1, TXN, TYROBP, UBD, UBE2H, UBE2L3, USP7, VAPB, VCL, VCP, WAC, WASHC5, WSB1, YBX3, YIPF3, YWHAH, YWHAQ, YWHAZ, ZFP36L1,
ZFP36L2, ZMAT2, ZNF207, ZYX

Genes annotated directly: confidence 0, Aarhus; Array | confidence 1, FAANG (151):
FKBP1B TCTN3 KBTBD7 SORD RGP1 GK5 SLC25A32 CFAP221 SLC19A2 FNDC1 FASTKD3 F1SAZ0_PIG GTF3A PLA2G3 GTPBP4 ATXN7L2 REEP1 MTHFD1L GNB1L ZFP1 C4orf33 TTC27 SWT1 MGME1 ARMC7
C3H2orf42 CHI3L2 ASNSD1 GRK4 ATG14 TIFA LNPK HOMER2 ZNF48 SCO2 GDF11 LHX6 L2HGDH CFAP96 STYK1 ARHGEF7 TEX9 IL17RD ANGPTL7 BCKDHB NDUFAF5 SFRP5 ZBTB24 TNF RBM45
KIAA0586 KIAA1328 FRZB ACER2 SLC25A26 SOAT1 COMMD8 RMDN3 CCDC81 CNTFR BMP1 FKBP14 FBXO48 NUAK2 SCEL DBF4 RPS6KA2 TGDS GPATCH1 DUSP15 CUEDC1 TPK1 GTF2H2C DDX52 KCTD6
MPLKIP LOC100523624 UTP25 THBS3 CCNA1 THUMPD2 OLFML2B GNAZ UFSP2 NSUN3 NOC4L DIS3L MTHFD2 CXCR6 SLC41A2 TMEM65 NPHP1 ERCC4 ORC5 CRYM CLCN6 SPRTN NLRP3 C8orf34 GDF9
RASSF6 TGM3 MLH3 NAGA SLC24A3 FBLN2 SPC25 RRM2B NT5E ZNF25 PRIM1 CEP290 PRIM2 ZNF335 VRK3 LINS1 LOC100152428 PHF23 RAD51B METTL2A PMM1 LOC100524679 ALKBH8 TENT5B RPAP1
DAW1 DZANK1 NPAT TOX ANXA8 TMEM44 AURKB ZNF624 MYBPC2 CAMK1G CAMKK1 TATDN1 SLITRK6 SHROOM3 TCTN2 AGTPBP1 ZFAND2A NAA16 HYAL1 NR4A2 UTP20 RNF122 HMBS ASNS CRLF1
NUDT17

Genes annotated directly: confidence 0, Aarhus; FAANG | confidence 1, Array (265):
A0A5G2QIM0_PIG, AASDH, ABI2, ACSS3, ACVR2A, ACVR2B, ADAMTS6, ADAMTSL3, AFG2A, AGPAT4, AHCYL2, AHI1, ALG6, ALMS1, ALPK1, AMIGO1, ANGEL1, ANKRD16, ANKRD52, ANLN, AP4E1, AP4S1, AP5S1, ARHGAP28, ASF1A,
ASTE1, ATXN1L, ATXN7L1, AURKA, AUTS2, B3GALT2, BACH2, BICC1, BLTP3A, BMP7, BRCA1, C11orf52, C12orf56, C1QTNF6, C6, CABLES1, CACHD1, CACNA1D, CADM2, CASP10, CATSPER2, CBFA2T2, CCDC14, CCDC39, CCNB1,
CD226, CDAN1, CDC7, CDH23, CDK10, CDKN2A, CENATAC, CENPK, CEP192, CEP295, CEP43, CEP85L, CEP89, CEP97, CFAP58, CFAP65, CHST11, CLPB, CORO6, CPLANE1, CPPED1, CREB5, CRISPLD1, CSDC2, CTSO,
DAGLA, DDX28, DENND2D, DEPDC5, DGKE, DHX37, DNAH10, DNAJB5, DOCK5, DTL, DUSP10, DUSP18, EIF2AK2, ELP1, ENTPD5, ENTPD7, EPG5, EPHA7, FBXO32, FILIP1, FRMD4A, FRRS1, G2E3, GDF10, GLIS3,
GLYCTK, GUCY1A1, GYPC, HAUS6, HDAC4, HELB, HIC2, HOXB3, INPP4B, IRS1, KCNA3, KIAA2012, KIF27, KYNU, LDAH, LOC100523310, LOC100624152, LOC102166678, LOC106506400, LPAR1, LPIN3, LRR1, LRRC8B, MAML3, MAP3K13,
MAP3K9, MAPK8, MDN1, MED23, METTL16, METTL25, MFSD8, MGAT5, MRPL19, MST1R, MTHFSD, MYBL2, NCAM1, NEBL, NEGR1, NES, NFXL1, NHSL1, NME4, NOX4, NSUN7, OGFOD2, OR51E1, PALM2AKAP2, PCCA,
PCDH7, PCSK5, PDE10A, PDE1A, PDE1C, PELI2, PEX1, PGM2L1, PHF19, PLA2R1, PLCE1, PLEKHA6, PLEKHM3, POLR3A, PPP1R12B, PPWD1, PRDM1, PRRT1, PTPN3, RAB30, RAB36, RACGAP1, RAP1GAP2, RASL11B, RBM15,
RELT, REM1, REXO5, RFLNA, RFX3, RGMA, RICTOR, RINL, RNF144A, RPE, S1PR3, SALL2, SCAPER, SCLT1, SCLY, SEMA6D, SENP1, SFMBT2, SHQ1, SLC10A7, SLC30A4, SLC35B4, SLC35E3, SLC38A9, SLC39A11,
SLC41A3, SLC4A4, SLC4A7, SLC9A9, SMARCC2, SNX29, SP4, SPAG1, SPAG16, STIL, STK36, SUFU, SUPV3L1, SYT11, SZT2, TAF4B, TANC2, TBC1D30, TBPL1, TEC, TFB1M, THSD7A, TMEM144, TMEM192, TMEM268,
TMEM68, TMTC1, TNRC6B, TP53INP2, TPX2, TRAF1, TRAF5, TRERF1, TRIM23, TRMT10B, TRPC1, TRPC4, TTI1, TTLL10, TTLL3, TYSND1, UBA6, USF3, USP37, USP45, VANGL2, WDR59, WRN, WWOX, ZBTB6,
ZCCHC7, ZDHHC14, ZDHHC17, ZDHHC23, ZFP14, ZKSCAN8, ZNF26, ZNF362, ZNF398, ZNF516, ZNF565, ZNF572, ZNF70, ZNF827, ZSCAN29

Genes annotated directly: confidence 2, Aarhus; FAANG | confidence 1, Array (519):
MDK, CCT3, ARPC1A, RNF145, ACO2, AQP5, ST6GALNAC4, POLR2G, FAM162B, SMARCD2, SLC1A5, CLPTM1L, ERGIC1, STOM, SHISA2, UFC1, LOC100737265, ARPC1B, TOMM20, MGST3, NHERF1, VPS28, DES, COPZ1, RAB11A,
TMEM248, OAT, TGFB1, GALNT1, CZIB, MSR1, ARHGAP29, MBD2, SUCLG1, STX11, FLNB, LAMTOR1, RNF11, XBP1, RALB, ANP32A, PSME1, NDUFAB1, MARCKS, KLF4, PGAM1, COPZ2, KCTD10, TMOD3, DRAM1,
ABR, HM13, ORMDL2, MCFD2, PPP2R5A, TKT, NIBAN2, GPX4, SPCS3, ZDHHC3, PRORP, PDCL3, ENO1, VKORC1, LOC100519177, ANXA4, ALDH3A2, TRA2A, EIF3E, PODXL, COX5B, CYRIB, CTSA, POLR1D, LMO4-2,
GIMAP6, PSMC1, UBXN1, ZNF706, DHX15, DCTPP1, F2RL2, HNRNPAB, LEPROT, HCLS1, ATP5PO, NKG7, SNX3, ATP2C1, CCDC190, OSTF1, ARL8B, CRKL, CD59, VWF, OLFML3, SPTAN1, PRMT1, LOC100520753, ALOX5AP,
KRT18, CTSZ, ABHD3, PAFAH1B1, UBE2N, SMARCB1, LAMTOR4, MRPS21, SMAD6, RNASET2, AP2M1, FAM3C, EIF4G1, RAB6A, ADAM10, EIF3J, FUS, CIB1, UBP1, BTG1, SEPTIN2, AQP3, ST3GAL5, RFC2, MRPS6,
K7GRN6_PIG, DYNLL2, CAV2, FDFT1, RARA, BECN1, ECM1, WDR55, PTGES, TXNL1, CCDC47, FXR1, ERH, ETFA, TUT7, PSMD8, PYURF, HADH, ELOB, COPB2, MYCT1, C6H19orf33, RRAS, SEMA3G, TEX261,
SOD2, ARL1, MAPK14, AUP1, ST6GALNAC2, HP1BP3, ANXA1, CHMP4B, CAPG, PAFAH1B2, HIBADH, ZFAND3, FXYD3, ARPC5L, ACSF2, SRP68, SDF4, NCSTN, SUCLG2, LRPAP1, SRSF9, TGFB2, NAPSA, PJA2, OSTC,
EGFL7, CD93, FGR, TRIAP1, SARAF, FGL2, RANBP1, CCT2, IGFBP4, LOC100621521, CDC42SE1, MIEN1, SRSF4, RAN, TES, MFGE8, CDK9, LIMS2, CHMP4A, SLA-DMB, PDIA4, C1orf115, CTRC, MYH14, RALY,
CYP4B1, PSMB7, CRYAB, SEM1, TMEM98, CHMP3, VCAM1, PER1, SNAP23, FKBP5, TSPAN13, CEBPD, ADH5, PA2G4, NAPA, ECE1, ANAPC16, GGTA1, PDIA6, DNAJC14, ARPC4, LOC100737180, PACSIN2, HDGFL3, MSMO1,
SDC3, CYP7A1, KDELR1, BCL2L1, SNX10, UQCRC1, CALCOCO1, USF1, COL4A1, TOMM22, IRF2, CDH11, NCALD, JPT1, EIF3I, ARRB1, SFT2D1, TRPC4AP, TM4SF1, SND1, HEXA, CCL5, RING1, ENSA, EFEMP1,
AGPAT1, TOP1, PEBP1, PLEKHB2, SCAMP2, SNF8, GLUD1, TPI1, CNDP2, CAVIN3, CLTC, VSIR, ITGA5, THOC7, ACIN1, CLEC1A, DNAJA1, CLPTM1, EPCAM, OGDH, NCOA4, TIMD4, EZR, PDCD4, SH3BP5,
NEU1, ZCCHC17, ARL2, SLC3A2, EIF1, MAT2B, IRF1, DARS1, LSM14A, DNAJC7, WTAP, SLC39A8, JUP, CAB39, PCBD1, CUTA, TCF21, SSR3, PIGC, COX6B1, PSMD11, BASP1, ARHGDIB, ATP5PB, CTSV,
PRNP, CNOT7, LOC100512195, NFYC, BYSL, CCT8, AKT3, THY1, MUC1, NFKBIA, FUCA1, ROMO1, MYO1B, GAS6, CD247, HADHA, DCTN1, COX5A, STRN4, ATG3, RHOA, DEK, CYB5A, RILPL1, MCAM,
MTARC2, CMAS, ALDH9A1, CREB3, STX7, CLK1, LCN2, NRBP1, PGD, RRBP1, GMFG, STAU1, MAP1LC3B, SAR1A, HSPE1, LUC7L3, COL4A2, ACVRL1, PPP2R1A, DERL1, PSMC5, ANXA6, LPCAT1, ATP1B3, NCL,
CD44, GABARAPL2, BNIP3, GOLIM4, SF3B4, GARS1, GINM1, ADD1, NOP53, DPT, SPINT2, UBXN4, M6PR, HMGB1, MANBAL, FABP5, ALDH2, TMEM100, IL33, COX7A1, COX17, GDI2, PRR13, DNAJA2, GORASP2,
EIF3A, SNX9, HDGF, CHCHD2, ARF6, EIF3D, KTN1, NOP10, ATP5F1A, SMIM15, TMBIM1, SRSF6, SCD, SKIC8, ILK, COX7C, TNFRSF1A, COMT, NDUFA12, HNMT, CD34, ANXA7, TMCO1, TLN1, MIF4GD,
SSR1, SLC25A3, A0A5G2RNA6_PIG, PARK7, ERP29, RBPMS, SBDS, CAPZA1, PTTG1IP, TCP1, MLF2, INMT, SLC39A1, FBXO9, OPTN, ATP6V0C, RCN2, RBM5, SAP30L, EDF1, CYP2B6B, CRISPLD2, TGFBR3, TSPAN12, LGALS1,
TM9SF2, COX4I1, CCL21, LAPTM5, PHB2, BCAM, WSB2, RPL21, PRSS23, CCT7, TRMT112, PAPSS2, MTCH1, RPL32, PSMA3, HNRNPD, TCEA1, GRB2, INSIG1, CD36, PDCD5, HINT1, H2AZ1, CCT4, NAP1L1,
VPS72, PSME2, RHEB, CPD, RILPL2, SET, RAD21, UCP2, AEBP1, CHPT1, NCF2, CMTM6, HNRNPDL, DYNC1I2, IFI30, PAF1, SCNN1A, A0A286ZS34_PIG, FXYD7, WASF2, SYPL1, TOP2B, UQCR10, TOR1AIP1, SPI1,
SHISA5, EIF4EBP1, SKA2, EMP3, ATP5MC3, CLEC3B, HIGD2A, PEX19, ARPC3, STT3B, SARS1, ITGB2, NUCB1, NDFIP2, NDUFS2, EEF1D, SLC39A7, EMC3, PEA15, ATN1, UBE2Q1, GJA5, NARS1, CXCR4, LOC102162486,
CCPG1, HSD17B12, CCL19, SUN2, FAM120A, TAF15, LAMP1, ZMYND11, HNRNPH3, DGCR2, RAB27A, C4BPA, DENND5A, ISG12(A), LOC100524999, CLDN5, NAGK, MBIP, TMA7

Genes annotated directly: confidence 0, Aarhus; Array; 1 more (371):
AAAS, AASS, ABCA5, ABCA7, ABCB6, ABL2, ADAMTS14, ADAMTS7, ADAP1, ADCY2, ADHFE1, ADPRM, AFG2B, ALDH5A1, ANKRD13B, ANKS3, AP4B1, ARHGAP39, ARID3B, ASF1B, ATR, BAG4, BCDIN3D, BICRA, BRAT1,
BSPRY, BTBD19, C14H12orf43, C1orf53, C2CD3, C2orf73, C4orf46, C9orf152, CA2, CADM3, CADM4, CAPRIN2, CARS2, CASQ2, CBX8, CCDC125, CCDC15, CCDC162P, CCDC191, CCDC92, CCN4, CCNB2, CCNJL, CCSAP, CD8B,
CDC25A, CDCA7, CDCP1, CDH24, CDK1, CDKN3, CECR2, CENPQ, CEP128, CEP131, CEP135, CEP76, CFAP299, CFAP91, CHRD, CLEC11A, CLIP3, CNTROB, COL27A1, COX18, CPXM2, CUL7, CYP2J34, DARS2, DCLRE1A,
DCLRE1B, DCLRE1C, DGAT1, DHCR7, DHODH, DHX58, DLGAP5, DNAJC16, DNAJC27, DNM1, DOP1B, DRC11, DRC5, DTX1, DUOX1, DUSP19, DUSP4, E2F1, E2F3, EAF2, EEF2KMT, EFHD1, EFS, ELAC1, ELMOD2,
EMC9, ENTREP3, ERMARD, EXD2, EXOC6, EYA2, F1RSY2_PIG, F1S1S3_PIG, F1ST22_PIG, FAM171A2, FAM185A, FAM217B, FAM234B, FAM81A, FAM89A, FANCD2, FBXO4, FBXW8, FGF10, FGF18, FHDC1, FHL2, FLVCR1, FOXRED2, FSCN1,
FSD1L, FXN, GABPB2, GASK1A, GCC1, GGT5, GIPC2, GPAT3, GPD1, GPR132, GPR15, GRAP2, GSS, GUF1, GXYLT2, GZMK, HELQ, HEPACAM2, HEY2, HIPK4, HOXA4, HOXB2, HSD17B1, HSPBAP1, HTR7,
HYKK, IFFO2, IFT56, IL18R1, ILKAP, INTS2, IRAK1BP1, ITFG2, ITGB3, JPH4, KBTBD3, KCNH2, KCNK1, KCTD1, KCTD7, KDM6B, KIF20B, KIF21A, KIF26B, KLHL23, KPNA5, L3MBTL2, LARS2, LCOR, LDLRAD3,
LIPE, LMLN, LOC100514009, LOC100514282, LOC100624136, LOC102158088, LPIN1, LRIF1, LRP12, LRRC18, LRRN3, LSM11, MAIP1, MAMDC4, MAP1A, MAP3K12, MAP3K21, MARVELD3, MCRIP2, MDFI, MEGF8, MEIS3, MESP1, METAP1D, MGAT4C,
MICALL2, MICU3, MIGA1, MLKL, MLST8, MMAB, MMP1, MR1, MRAP2, MRM3, MSH2, MTERF1, MTMR14, MVK, NAPB, NARS2, NCAPD3, NCAPH, NCKIPSD, NDST3, NDUFAF7, NEK10, NEURL4, NIM1K, NMUR1,
NOL6, NPY1R, NTNG2, NUF2, OGG1, OMA1, OSGEPL1, P2RX3, P2RY1, PALB2, PALS2, PANX1, PBK, PCGF1, PCGF6, PFKFB4, PHTF1, PHYHD1, PIBF1, PKN3, PLCD3, PLEK2, PMS2, POLL, PPAT,
PPIP5K1, PRKAA2, PRKAR1B, PRKDC, PRMT9, PRRT2, PSD3, PTH1R, PTPN22, PTPRU, PTTG1, PUS7L, PVRIG, RAB11FIP4, RAB3B, RAD52, RANBP17, RASEF, RECQL5, RGS22, RHBDD3, RIC3, RNLS, RSAD1, RUNX2,
SCUBE2, SEC61A2, SEMA4G, SFXN4, SGK3, SGTB, SIRT5, SKA3, SLC13A2, SLC16A14, SLC22A15, SLC26A6, SLC29A4, SLC44A3, SMCO3, SNED1, SOCS7, SPICE1, SRM, SRRD, SSX2IP, STAMBPL1, STAP2, STOX1, STX6,
SYBU, SYTL1, TACO1, TAF6L, TATDN3, TCAP, TESK2, TFEB, THNSL1, TIPE3, TLL1, TMEM117, TMEM120B, TMEM151B, TMEM178B, TMEM201, TNFSF15, TOR2A, TRIM65, TRIM66, TTBK2, TTC5, TTC7A, TTLL6, TTLL7,
TTPAL, TTYH2, TUBB2B, TUBGCP4, UBASH3A, UBE2T, UNKL, URB2, USP2, VPS37D, WDCP, WDHD1, WDR25, WDR38, WDR4, WFDC3, WNT2, WNT5A, WRAP73, XYLT1, ZBTB37, ZBTB8A, ZC3H12D, ZNF18, ZNF202,
ZNF23, ZNF235, ZNF250, ZNF287, ZNF34, ZNF346, ZNF35, ZNF438, ZNF467, ZNF613, ZNF641, ZNF662, ZNF671, ZNF689, ZNF703, ZNF713, ZNF770, ZSCAN12, ZSCAN26, ZSCAN31, ZWILCH

Genes annotated directly: confidence 1, Aarhus; Array | confidence 2, FAANG (82):
ADGRL4, CDC42EP3, FBXL5, ALG5, TXNRD1, DNAJB11, RGS2, UAP1, PI16, GMNN, GPBP1, COPS4, PPP1R15A, FOS, LCP2, PRKCH, CHCHD3, SERTAD3, GPBP1L1, NPR1, SC5D, TXNDC12, BRIX1, AOAH, APOD,
HEBP1, PTPRA, SLCO2A1, EXT1, CASC3, PIP4K2A, SMTN, COQ10B, LIMS1, GALM, DOCK9, ATF3, PLEKHO1, NDUFA9, GPLD1, JTB, ACP1, STXBP6, LYPLA1, KDELR3, MIMS2, PIGP, CLIP1, NEXN, ATRAID,
SLC25A17, RCAN1, IFRD1, ITGB1BP1, CCT6A, COL13A1, TAX1BP3, UTP11, LDB2, CFI, LOC100153598, CLEC2B, CD58, PPP6C, PDE6D, IER3IP1, ADAMTS8, PPIL3, EMC2, COPS2, RIT1, MESD, AMD1, PELO, LAMTOR3,
DNAJB4, CLNS1A, PLK2, NR1D2, PITPNB, GALNT18, MRPL3

Genes annotated directly: confidence 2, Aarhus (23):
LOC100519366 MAOB I3LH22_PIG SNX12 TCEAL8 PQBP1 MPP1 F1S2I6_PIG LOC100624590 EIF1AX F1SB89_PIG APLN A0A287BMT3_PIG F1SLI2_PIG ATP5PF S100A2 RSU1 GDI1 G6PD F1SRB7_PIG RBM3 LTAP1 COX7B

Genes annotated directly: confidence 2, Array | confidence 1, FAANG (26):
SF3B3, DCTN4, SREBF2, ZBTB17, PNISR, HOOK3, ELOVL5, ARSA, NICN1, CDK4, DIMT1, TAF1, SDHA, KIF2A, SURF4, TRIP12, DDIT3, RHBDD2, EIF5, NKD1, ANKRD50, NPL, POLR2F, RALGAPA1, DISP1,
GMFB

Genes annotated directly: confidence 0, Array; FAANG (186):
C5H22orf23, ANKS6, SGO2, PRR15, CD274, GDPD5, TUBGCP5, SLC22A3, TESPA1, LRRIQ1, TTR, ENTR1, KLHL32, ALKBH2, SLC2A13, ROR2, E2F5, ASPA, ADAT2, ZBBX, NUP42, SEMA4C, BCL10, TFPI, ERBB3,
AGAP2, NEK5, CCNE2, ZCCHC4, SERPINA3-2, CLCF1, NRIP3, RTTN, CHRNB1, PLEKHS1, KIF11, KRTCAP3, A0A5G2QVQ2_PIG, KIF23, PDP2, A0A287AZS3_PIG, KCNB1, NPHP3, SYNJ2, SGSM2, RAB11FIP5, FCSK, REPIN1, PRDM5, MYPOP,
C3orf67, CLSPN, GPR176, UGGT2, SLC4A3, SERAC1, ZRANB3, SEC31B, RSPO3, ZNF684, ANKFN1, HFM1, MOK, FNDC4, FBXO5, MTMR11, CENPP, ABCA6, SPACA9, CTNNBIP1, PRKN, C1orf112, PTPN23, B4GALNT1, BUB1B,
ZNF583, SLAIN1, MMP27, SGPP2, CBFA2T3, POU2AF1, GPR55, SFXN5, ART4, DNAAF8, RNF152, SGSM1, ALPL, KNDC1, PRSS22, TMEM237, FRMPD2, I3LA07_PIG, WDR62, RBM24, BTBD8, GPER1, PLEKHG5, DHTKD1, CYP39A1,
CCDC13, USP13, TBC1D19, F5, CNTNAP1, GZMM, NEURL1B, WDR37, ITIH4, AP3M2, FASLG, ERCC6, FAM171B, SPATA6L, ARMC9, PRDM15, PRXL2C, TTC21B, PHLPP2, FBXO39, ASAP3, QPCTL, PLPP5, SYNC, AKAP7,
TMEM145, MPZL3, TTC39B, MYBPH, MREG, TRPC3, HELLS, POU6F1, MCM9, CREB3L4, SLC35E4, LIN7A, DNAJC9, TRAF7, GPR68, LIF, SGIP1, COMTD1, TRAIP, RMC1, ZNF582, TMEM181, RALGPS1, TAF5, CCDC24,
RET, CLASRP, ATP8B4, DEUP1, UCP3, TUBE1, BLM, STPG1, ACTN2, PRRX1, KAZALD1, GPX7, CERS6, GSTCD, NT5DC3, PRKCG, PACC1, BBS12, SPEF2, HENMT1, GANC, LRRC73, PAFAH1B3, HOXB5, POMT2,
LMO3, LOXL4, TRAF3IP3, A0A287BRI2_PIG, SRSF12, SPTLC3, SAMD15, TTC23, CMTR2, AZIN2, TLE3

Genes annotated directly: confidence 1, Aarhus; FAANG (1115):
RGS14, CETN3, FAM219B, ZHX2, MAGOH, LOC100526209, SFXN1, CSE1L, NOC2L, MORN3, TBC1D9B, STN1, NAB1, TXNDC9, JMJD4, FAM110A, FBXL7, ZNF503, PFDN4, FOXP1, DACT3, ADAM17, LACTB, ARRDC2, POGLUT2,
NAA20, FAM3D, GABPA, NFKBIB, KDM4B, SAMHD1, MRPL36, TSC22D4, HES1, LOC110255172, GNA15, USP16, FAM174A, NUDT2, URI1, A4GALT, STK38L, DNAAF10, TEPSIN, TMEM134, KLHL12, PNPT1, C5orf22, POP5, NAT10,
FASTK, CHKA, RAD50, RAB11FIP3, DRC12, ZNF558, DHX38, ENC1, TMEM125, ZFTRAF1, C5orf49, MYOC, FGFR4, RNF216, F1RKR0_PIG, IFT27, FAM133B, ULK3, GRWD1, PHAX, COMMD10, TBKBP1, LRRC42, MAP2K7, LYSET,
VASN, PPP4R1, EBPL, SLC35A4, NSUN5, LOC100523789, MOCS3, A0A287BAP6_PIG, CFAP100, HDAC3, TBC1D10C, KPNA1, MAML1, SNX24, MTX2, CRACDL, TARS2, GPALPP1, ELP4, ATF1, PALM, CLP1, IL6R, DNMT1, HERC3,
DNAAF2, SUGP2, CAMLG, BAK1, CRYBG3, UBAC2, ZFP62, FBRS, AMBRA1, TRIP6, SIRT3, TNNI3, NTHL1, PHF13, PAK4, SCAMP1, NR2F6, MAP3K4, ERAP2, C16orf91, C6orf132, MRPL9, IMPDH1, SLC15A4, C1orf189,
PDE3B, HARS2, TJP3, HBEGF, MARK2, SERINC5, LMNB1, KIF13A, XAB2, SPPL2B, TRIP4, GPN3, PIK3CG, NDUFB5, FOCAD, PCNX3, PCDH12, POLR2K, QSER1, THUMPD1, LY6H, ARMH4, VPS37B, SCAP, PMF1,
BRD8, PRKRIP1, SH2B2, CEBPB, RASL11A, LOC100512873, C9orf40, SLC39A6, USE1, GRAP, TREX1, CC2D1A, SNX21, BPIFB1, KBTBD2, SLX9, TTC19, DOK4, PSMD5, PRR14, MRTO4, PPM1D, VPS37C, LRP4, NVL,
TMEM156, SCG5, RUNDC1, IL18, KAT5, ERAP1, PRRG4, GSTM3, LOC106510645, RNASEH2A, SNRPD1, C6H1orf50, ZBTB48, C2H11orf98, CBR1, TYK2, CRELD1, AK3, CDC42BPG, MPV17L2, FAM151B, HEMK2, MGST2, RIOK1, PITPNM1,
COASY, ACP4, PRR5L, TBC1D24, HSPBP1, AP1M2, COL4A3, C1H15orf61, GRPEL2, A0A480K168_PIG, MARCHF8, CCL28, MRPL44, DPY19L1, RASSF5, FAM13B, GEMIN6, WDFY1, PHF21A, LPCAT4, TNIP2, RBBP8, YIF1B, CMSS1, UBE2J2,
WDR74, CCDC51, SLC39A13, COLGALT1, ELAC2, ARFGAP2, TBC1D7, YJU2, BMAL1, SAFB2, CEBPZOS, BRWD1, NOTCH3, MAST3, FLI1, PARD3, HARS1, MED19, POMGNT1, EFCAB11, H2AX, DRC4, FAM111A, NFIX, DEAF1,
LYSMD3, UBE2F, FBF1, BCL2A1, PIGQ, SYNM, MRPS14, C19orf38, ADGRE3, PRR5, FAF2, PARP9, TSLIG3B, STARD5, ZFPL1, DCAF15, MORN5, MZB1, TNNC2, STAC2, MAP4K2, YTHDC2, IGFN1, KHDRBS1, LACTB2,
LAMTOR2, LAMB3, NOL9, CEPT1, TNIK, VAV1, EMC7, MRPL11, POLD4, MCOLN1, SIX1, MAPK9, FAM20C, ABHD17B, ZNF653, TMEM102, MIGA2, FBXL12, EIPR1, RCC1L, SIN3B, ELK4, PCTPA, RPS6KA4, ACAA1,
ZFYVE19, ASRGL1, GADD45GIP1, PEX16, PRMT7, MTFMT, KCTD13, TRMT1L, HDDC2, PPA2, RRM1, S1PR4, KBTBD4, ADM, GDE1, R3HDM4, SMG9, DNAJC11, POLA2, DAPK2, RAB17, HIKESHI, ZNHIT2, C19orf25, TEKT2,
MCTP1, IFT81, PLSCR3, MRPL4, DYNLT4, RBM25, ZNF598, LOC102162880, LZTS3, MPG, TST, CEP170, USP53, ATG10, FBXW9, MIIP, C6H1orf174, PURA, TSLIG1, SMIM13, PIM3, WNT3A, PROSER1, AKAP8, PPIP5K2,
TRAF6, CD209, SIGMAR1, CIAO3, IFT25, SLC27A1, HSD3B7, IPO4, ELF3, TYW3, PALLD, B3GAT3, GPR137, RAB3IL1, PDGFRB, IFT140, CKAP5, CRABP1, SH3BGR, MED18, ZNF322, NAT9, LSS, TENT4A, HOMEZ,
ELMO3, DCBLD2, LOC100737676, SLC23A2, MARCHF3, FAAP100, PRPF18, LHFPL2, PGGT1B, MAPK8IP1, GPR153, CXXC5, RMND1, DERA, ZNF608, CGN, HES6, FGF1, APBB1IP, CEP63, GRPEL1, PTPMT1, FAM234A, MRPL16, ZNF32,
RASGRP2, BAHD1, ODAD1, A0A286ZNZ8_PIG, ACAD9, MPHOSPH10, DDX39A, IL2RB, ZDHHC5, KDM3B, METTL13, SMIM26, SSBP2, SPTY2D1, NKIRAS1, XPA, LRP5, C11orf88, LOC100627222, HMGCR, C1orf194, C4H8orf33, AP3B1, RORC, GCNT1,
SKIC3, DVL3, FOLH1B, SNAPC2, TRIM37, TMEM101, CCS, CFAP161, CD164L2, CFAP73, LOC100627283, LTO1, TOMM70, MFSD12, FASTKD5, FARS2, GTPBP8, IFT80, LRRC10B, ORC2, LOC106510284, FAM222B, RNF14, MAPRE3, LOC100523747,
CEP83, RAB20, LTBP3, HTR1B, HPCA, SRP19, PIK3CA, MACROD1, RABGAP1, NUDT14, PI4K2B, TPRKB, MOB3A, SENP7, CHERP, APBA3, PYCR2, F2RL1, CIMAP1B, DNMT3A, LOC100620992, MRS2, PRKCZ, LARS1, MED21,
CD5, ANKHD1, TENT2, METTL5, ELK3, EDN3, CPQ, FMO4, DNAJC24, ZNF280D, LOC100156657, ZNF672, FLT4, TICAM2, ZNF181, BTBD10, MEF2C, PROSER2, UBXN6, RSL24D1, INTS10, GIPC1, PYCARD, CHFR, CHCHD4,
SELENOI, WDR41, AHSA2, CAPSL, SAMD4A, LOC100738822, RAMAC, BORCS6, DYNC2I2, PEX2, OSBPL5, MFSD1, NUDT15, RIC8A, MIB1, PIP5K1B, MTRF1L, RBIS, TEN1, PNPLA6, INSR, LOC100514323, TMEM106C, CD96, USP33,
SGTA, PTPRO, TSPAN4, GAS2L1, DNAJB13, CCM2L, SAMTOR, IL27RA, BCL2L15, RPS6KB2, DNAI1, RIOK2, FAM81B, DAXX, HPS5-2, DOT1L, TSLIG3C, SIAH2, TMEM14A, CERS4, TESC, NADK2, MAPK8IP3, MFF, YARS1,
ZC3H3, RCE1, PRADC1, CCZ1, RABEPK, AP1M1, TOE1, RPA2, SBF2, ADCK2, LOC100522130, SPRYD3, GJC1, USP46, ROPN1, PMVK, TOGARAM1, MSANTD4, ZNRD2, FBXL17, CBLB, MATK, RTN4, PYGM, ZBED5,
WNT9A, DDX49, C4orf19, FBXO31, ATP13A1, ARL5B, MFAP5, LRRC51, C4H8orf76, RAB33B, CYB5R4, HERPUD2, SCNN1B, SLC9D1, PDHX, A0A5G2QHM0_PIG, SEC24A, HOMER3, WDR24, A0A287BS73_PIG, CLPP, TXNL4A, REEP4, IL7, AFF1,
RNFT1, CKS2, SIK2, FRA10AC1, C3H16orf54, RALGAPA2, ACOT8, ARID3A, SLC27A4, TTC38, MRPL55, MCF2L, ZNF496, HACL2, PFKM, PMM2, FN3KRP, PRMT3, ALDH3A1, TSPAN33, ACBD4, PAMR1, SHFL, MXRA8, FNBP4,
PTGR2, TBC1D10B, B3GALT4, TRNP1, IBA57, ZNHIT3, FAIM, TMEM9, WDR36, PHACTR4, TMED1, REXO4, NFATC4, ZNF205, RGS3, CFAP298, ZNF710, RCN3, NCAPH2, F2R, WDR89, PIGX, SLC25A33, DVL2, TMCO6,
ISOC2, CKAP4, PGLS, TRPV2, HCAR2, YTHDF2, I3LDX9_PIG, DNAL4, RNF19B, AMMECR1L, STARD4, CUTC, SPATA24, GLB1L2, ICE1-2, TCOF1, VWA1, ANGPTL4, EXT2, F1STC2_PIG, ATXN10, GNPNAT1, BORCS7, GATAD2A, CHCHD1,
EAF1, ALG9, YIF1A, CD6, ESRRA, IRF2BP1, PSTPIP1, INTS11, FZR1, POLK, UNC93B1, CDK5, SPA17, CD1.1, MPZL2, MS4A2, EMB, RGS18, ZBTB12, TLR1, PAQR9, AKAP8L, ZNF789, LOC100153925, SIT1,
SLC35E1, RNMT, TMF1, C2H11orf24, PMAIP1, OSBPL11, DRC10, GUK1, A0A287BKK9_PIG, PRRC1, CFAP69, WDR5, MYRF, FBXO38, CWC27, GTF2H1, TRIM59, ZC3H8, TMEM223, IL16, THOC3, RSBN1, XTBD1, VPS45, A0A286ZL89_PIG,
ALS2CL, ASL, RAPGEF6, DDX59, TRMT1, OLFML1, NBAS, IFI44L, XYLT2, A0A5G2QNQ5_PIG, HPF1, DCP2, RAB25, SOCS1, MED31, MRPL2, ZPR1, NOS3, STARD3NL, NUMB, MAP3K5, CPSF7, SOX7, PLEKHJ1, TRIM2

Identifier: BTO:0000763
Parent terms: is a respiratory system
